ETARACIZUMAB
Homo sapiens, DGIdb

Targets (4):
- ITGB1 (integrin subunit beta 1): antibody; TALC
- ITGB3 (integrin subunit beta 3): inhibitor; ChEMBL
- ITGAV (integrin subunit alpha V): inhibitor; ChEMBL
- ITGA5 (integrin subunit alpha 5): antibody; TALC
